MEDNIK syndrome
Xenopus laevis, Alliance of Genome Resources disease annotations

A syndrome characterized by mental retardation, enteropathy, deafness, peripheral neuropathy, ichthyosis, and keratoderma. It is cause by homozygous mutation in the AP1S1 gene on chromosome 7q22.

Identifier: DOID:0060483
Synonyms: AP1S1-RELATED CONDITION; EKV3; erythrokeratodermia variabilis 3; erythrokeratodermia variabilis, Kamouraska type; impaired intellectual development, enteropathy, deafness, peripheral neuropathy, ichthyosis, and keratoderma; MEDNIK
Parent terms: is a erythrokeratodermia variabilis; is a syndrome
Evidence codes: IEA electronic annotation

Associated genes (2):
- ap1s1.L (adaptor related protein complex 1 subunit sigma 1 L homeolog): implicated via orthology, IEA based on AP1S1 (Hsa)
- ap1s1.S (adaptor related protein complex 1 subunit sigma 1 S homeolog): implicated via orthology, IEA based on AP1S1 (Hsa)
